Organism: Homo sapiens
Source: ChEA3 tissue library, osteoblast
Content: genes co-expressed with the factor in samples of this tissue

Co-expressed genes (300):
CCDC90B, GPR82, SLC3A1, FUT2, IKZF3, TCF23, CTC-281F24.3, AP4S1, HYKK, ZC3H8, GABRG3, LRG1, KCNJ6, LRRC69, USHBP1, CABP4, SACK1A, CYP4F11, MTO1, CIMIP5, XKR9, SPIB, RP11-58E21.1, PTPN2, ZNF506,
UPB1, TVP23C, MARVELD3, HINT3, SPATA21, MYO1F, MAS1, NIBAN3, DRC8, LDHBP1, ZNF354B, CCDC148, SCIMP, CTB-159G17.3, SIGLEC10, PSMG4, RHBG, DNAAF1, OR1X1P, CA14, HLA-V, PRSS27, SPACA6, FSD2, MTHFD2L,
ABHD1, CDH12, SLC16A10, MS4A10, AC007040.11, OR4C3, HYAL4, NET1, NME7, ZNF891, NECTIN4-AS1, TCEANC2, SLC11A1, C12orf60, CHCHD7, ACSL6, EPPIN, RP11-467J12.4, ESF1, ZNF383, XKR4, SEC14L3, LCN8, KBTBD12, H2BC26,
ABHD12B, C9orf85, FBXO48, TMBIM7P, TMEM78, METTL8, ZNF101, MPLKIP, PCNPP2, BTBD17, HMGN5, FAM153A, MEFV, PRB1, RBM47, ZNF774, CSF2RA, IGHVII-30-43, SLC9A4, MORN3, MEIOC, BTBD7P1, RASSF3, RP11-382A20.3, ZNF283,
SH2D3A, PPP5D1P, MAP3K13, VIL1, SYTL1, POU2AF1, HMGB1P39, PCDHB1, AC093826.1, ZNF157, CASP16P, C1orf115, TYW5, GRAMD4P3, ALG14, TATDN1, DLEU1, OLA1P2, RP11-2I17.1, IGHG1, TCEAL2, ZNF326, BNIP3P37, MCF2L2, RP11-362F19.2,
MYT1L, CTB-134H23.3, CTRC, CCDC88B, COA8, RIC3, BPIFA2, RP11-231P20.2, EFCAB11, AC092933.4, TSLIG3C, SIAE, MOGAT3, SH2D6, BBIP1, CACNG8, YIPF4, SYF2, PIWIL3, AC016712.1, IGIP, HNRNPA1P54, CDHR4, OPHN1, MYLK3,
MRPL42, WDR43, MYO15A, ITGAX, NSRP1, CWC27, EPB41L4A, MITD1, C22orf39, LAIR1, SLFN12L, PSMC3IP, RPS27L, HES2, AC007347.1, ASPHD1, TNFRSF9, PTPN7, CA11, PNLIPRP1, TMEM45B, ZFAND1, MTURN, TUBD1, UPF3B,
SLC14A2, DCX, RP11-66N5.2, CDC20B, RPS6P20, CFAP221, NPFFR1, PIGP, FOXA2, PDCD6IPP2, WDR74, ACKR2, GXYLT1, AMN1, MOCS2, DYNC1LI2, RP11-111M22.2, AL049794.1, CTC-543D15.1, DSG3, NUGGC, GDF11, AC110926.4, SMIM10L1, SAG,
DPPA4, CSKMT, MYOZ3, TPH2, PAIP2B, PALM3, RP11-814E24.1, ZNF665, ZNF674, BNIP3P28, CYP4F8, RAB13, FFAR4, GUCY2EP, TVP23A, C22orf46P, PRAMEF7, IFT54, CCDC122, NDUFAF6, EIF4E1B, TSLIG1, RP11-358L22.2, MKRN9P, CCDC38,
DUX4L19, DUSP28, SLC71A3P, RNFT2, CEACAM22P, ADIPOQ, LIPT1, CFAP251, ELOC, VWA5B1, OLA1P3, AC005086.2, ZNF382, RP11-566K19.12, ORC4, SCRT2, NSG1, ZNF835, AGBL2, KLB, KLRD1, IYD, AL354828.2, GSG1L, CEP43,
SREK1IP1, ZNF850, RP11-356I18.1, SLC5A5, CCR4, PCDH11X, CREB3L3, RPS6KA5, LIN28A, CACNA1F, LLPH, UQCRB, AP006285.1, AP006285.2, CHRNA7, GDPGP1, AC109486.1, YWHAQP5, MACC1, P2RX5-TAX1BP3, PPIL3, ASB3, UTP11, CDKL3, GOLGA6L9,
FAM74A4, PKP4, RP11-169L17.3, HNRNPH3, PPIAL4G, NDUFV3, RGS9, SPATA31A7, TMEM40, TASL, ZRSR2, RP11-153M7.3, C1orf210, CFAP92, ALDH1L1, PYHIN1, HTR3E, MYO3B, AC073657.1, IFT20, ARHGAP11A, RBM22P2, CATIP, RPL7, GPM6A

Transcription factor: KIN (Kin17 DNA and RNA binding protein)
